Phenotype: delayed peripheral nervous system regeneration
Species: Mus musculus
Database: Mouse Genome Informatics, Mammalian Phenotype annotations of single-gene genotypes
Description: late onset of the renewal, repair, and/or regrowth of peripheral nervous system tissue following injury or disease
Identifier: MP:0031330
Synonyms: delayed PNS regeneration
Parent terms: is a abnormal peripheral nervous system regeneration

Genes whose perturbation gives this phenotype (5):
- Wld (wallerian degeneration): Wld<s>/Wld<s> PMID:12106171
- Nos2 (nitric oxide synthase 2, inducible): Nos2<tm1Mrl>/Nos2<tm1Mrl> PMID:11379816
- Nos1 (nitric oxide synthase 1, neuronal): Nos1<tm1Plh>/Nos1<tm1Plh> PMID:11992469
- Ptprf (protein tyrosine phosphatase receptor type F): Ptprf<tm1Wjh>/Ptprf<tm1Wjh> PMID:12653975
- Serpine2 (serine (or cysteine) peptidase inhibitor, clade E, member 2): Serpine2<tm1Dmn>/Serpine2<tm1Dmn> PMID:17409231
